Organism: Saccharomyces cerevisiae S288C
Source: Alliance of Genome Resources disease annotations
Evidence codes: IEA electronic annotation; IMP mutant phenotype; ISS sequence or structural similarity

Associated genes (96):
- ADE13 (adenylosuccinase ADE13): marker via orthology, IEA based on ADSL (Hsa)
- ATP6 (F1F0 ATP synthase subunit a): implicated, IMP PMID:28986220; ISS based on MT-ATP6 (Hsa) PMID:28986220
- BUD2 (GTPase-activating protein BUD2): implicated via orthology, IEA based on DAB2IP (Hsa)
- CAC2 (Cac2p): marker via orthology, IEA based on CHAF1B (Hsa)
- CAK1 (cyclin-dependent protein kinase-activating kinase CAK1): implicated via orthology, IEA based on CDK4 (Hsa)
- CDC25 (Ras family guanine nucleotide exchange factor CDC25): marker via orthology, IEA based on SOS1 (Hsa)
- CDC28 (cyclin-dependent serine/threonine-protein kinase CDC28): implicated via orthology, IEA based on CDK2 (Hsa)
- CHD1 (chromatin-remodeling ATPase CHD1): implicated, IMP PMID:31222142; ISS based on CHD1 (Hsa) PMID:31222142 | implicated via orthology, IEA based on CHD1 (Hsa)
- CIN8 (kinesin motor protein CIN8): implicated, ISS based on KIF11 (Hsa) PMID:28510357
- CLB1 (B-type cyclin CLB1): implicated via orthology, IEA based on CCNB1 (Hsa)
- CLB2 (B-type cyclin CLB2): implicated via orthology, IEA based on CCNB1 (Hsa)
- CLB3 (B-type cyclin CLB3): implicated via orthology, IEA based on CCNB1 (Hsa)
- CLB4 (B-type cyclin CLB4): implicated via orthology, IEA based on CCNB1 (Hsa)
- CLB5 (B-type cyclin CLB5): implicated via orthology, IEA based on CCNB1 (Hsa)
- CLB6 (B-type cyclin CLB6): implicated via orthology, IEA based on CCNB1 (Hsa)
- CTK1 (cyclin-dependent serine/threonine protein kinase CTK1): marker via orthology, IEA based on CDK13 (Hsa)
- CYC8 (transcription regulator CYC8): marker via orthology, IEA based on KDM6A (Hsa)
- CYR1 (adenylate cyclase): marker via orthology, IEA based on PHLPP1 (Hsa)
- DNL4 (DNA ligase (ATP) DNL4): implicated via orthology, IEA based on LIG4 (Hsa)
- DUN1 (serine/threonine protein kinase DUN1): implicated via orthology, IEA based on CHEK2 (Hsa)
- EAF7 (Eaf7p): implicated via orthology, IEA based on MrgBP (Dme)
- ECM5 (Ecm5p): marker via orthology, IEA based on KDM5A (Hsa)
- EFT1 (elongation factor 2): marker via orthology, IEA based on EEF2 (Hsa)
- EFT2 (elongation factor 2): marker via orthology, IEA based on EEF2 (Hsa)
- ENO1 (phosphopyruvate hydratase ENO1): implicated via orthology, IEA based on ENO2 (Hsa)
- ENO2 (phosphopyruvate hydratase ENO2): implicated via orthology, IEA based on ENO2 (Hsa)
- ERG11 (sterol 14-demethylase): implicated, ISS based on CYP19A1 (Hsa) PMID:28542158
- ERR1 (phosphopyruvate hydratase ERR1): implicated via orthology, IEA based on ENO2 (Hsa)
- ERR2 (phosphopyruvate hydratase ERR2): implicated via orthology, IEA based on ENO2 (Hsa)
- ERR3 (phosphopyruvate hydratase ERR3): implicated via orthology, IEA based on ENO2 (Hsa)
- EST2 (telomerase reverse transcriptase): marker via orthology, IEA based on TERT (Hsa)
- FAA1 (long-chain fatty acid-CoA ligase FAA1): implicated via orthology, IEA based on ACSL3 (Hsa) | marker via orthology, IEA based on ACSL3 (Hsa)
- FAA3 (long-chain fatty acid-CoA ligase FAA3): implicated via orthology, IEA based on ACSL3 (Hsa) | marker via orthology, IEA based on ACSL3 (Hsa)
- FAA4 (long-chain fatty acid-CoA ligase FAA4): implicated via orthology, IEA based on ACSL3 (Hsa) | marker via orthology, IEA based on ACSL3 (Hsa)
- GCY1 (glycerol 2-dehydrogenase (NADP(+)) GCY1): marker via orthology, IEA based on AKR1C3 (Hsa)
- GIS1 (histone demethylase GIS1): marker via orthology, IEA based on KDM4A (Hsa), KDM4B (Hsa); IEA based on KDM4C (Hsa)
- GRE3 (trifunctional aldehyde reductase/xylose reductase/glucose 1-dehydrogenase (NADP(+))): marker via orthology, IEA based on AKR1C3 (Hsa)
- GTT2 (glutathione transferase GTT2): implicated via orthology, IEA based on GSTT1 (Hsa)
- HMS1 (Hms1p): implicated via orthology, IEA based on SREBF2 (Hsa) | marker via orthology, IEA based on SREBF2 (Hsa)
- HNT2 (bis(5'-adenosyl)-triphosphatase): implicated via orthology, IEA based on FHIT (Hsa)
- HST1 (histone deacetylase HST1): marker via orthology, IEA based on SIRT1 (Hsa)
- JHD1: marker via orthology, IEA based on PHF8 (Hsa)
- JHD2 (histone demethylase): marker via orthology, IEA based on KDM5B (Hsa); IEA based on KDM5A (Hsa)
- KDX1 (putative protein kinase KDX1): marker via orthology, IEA based on MAPK7 (Hsa)
- LSB1 (Lsb1p): implicated via orthology, IEA based on GRB2 (Hsa)
- MAD1 (coiled-coil domain-containing protein MAD1): implicated via orthology, IEA based on MAD1L1 (Hsa)
- MIH1 (putative tyrosine protein phosphatase MIH1): implicated via orthology, IEA based on CDC25A (Hsa), CDC25C (Hsa) | marker via orthology, IEA based on CDC25B (Hsa)
- MKK1 (mitogen-activated protein kinase kinase MKK1): marker via orthology, IEA based on MAP2K5 (Hsa)
- MKK2 (putative mitogen-activated protein kinase kinase MKK2): marker via orthology, IEA based on MAP2K5 (Hsa)
- MSH2 (mismatch repair ATPase MSH2): marker via orthology, IEA based on MSH2 (Hsa)
- NMA111 (Nma111p): marker via orthology, IEA based on HTRA2 (Hsa)
- OGG1 (8-oxoguanine glycosylase OGG1): implicated via orthology, IEA based on OGG1 (Hsa)
- OST3 (dolichyl-diphosphooligosaccharide--protein glycotransferase OST3): implicated via orthology, IEA based on Ostγ (Dme)
- OST6 (dolichyl-diphosphooligosaccharide--protein glycotransferase): implicated via orthology, IEA based on Ostγ (Dme)
- PBS2 (mitogen-activated protein kinase kinase PBS2): marker via orthology, IEA based on MAP2K5 (Hsa)
- PIN3 (Pin3p): implicated via orthology, IEA based on GRB2 (Hsa)
- PKH1 (serine/threonine protein kinase PKH1): implicated via orthology, IEA based on PDPK1 (Hsa)
- PKH2 (serine/threonine protein kinase PKH2): implicated via orthology, IEA based on PDPK1 (Hsa)
- PMS1 (ATP-binding mismatch repair protein): marker via orthology, IEA based on PMS2 (Hsa)
- POL2 (DNA polymerase epsilon catalytic subunit): implicated, IMP PMID:29352080; ISS based on POLE (Hsa) PMID:29352080
- POR1 (porin POR1): implicated via orthology, IEA based on VDAC1 (Hsa)
- POR2 (putative porin POR2): implicated via orthology, IEA based on VDAC1 (Hsa)
- PPH21 (phosphoprotein phosphatase 2A catalytic subunit PPH21): marker via orthology, IEA based on PPP2CA (Hsa)
- PPH22 (phosphoprotein phosphatase 2A catalytic subunit PPH22): marker via orthology, IEA based on PPP2CA (Hsa)
- PRP8 (U4/U6-U5 snRNP complex subunit PRP8): implicated, IMP PMID:26371515; ISS based on PRPF8 (Hsa) PMID:26371515
- RAD3 (TFIIH/NER complex ATP-dependent 5'-3' DNA helicase subunit RAD3): implicated via orthology, IEA based on ERCC2 (Hsa)
- RAS1 (Ras family GTPase RAS1): implicated via orthology, IEA based on Ras85D (Dme), let-60 (Cel)
- RAS2 (Ras family GTPase RAS2): implicated via orthology, IEA based on Ras85D (Dme), let-60 (Cel)
- RPH1 (Rph1p): marker via orthology, IEA based on KDM4A (Hsa), KDM4B (Hsa); IEA based on KDM4C (Hsa)
- SCH9 (serine/threonine protein kinase SCH9): implicated via orthology, IEA based on AKT2 (Hsa); IEA based on AKT1 (Hsa), AKT3 (Hsa)
- SCP160 (Scp160p): implicated via orthology, IEA based on Dp1 (Dme)
- SET3 (histone-binding protein SET3): marker via orthology, IEA based on SETD5 (Hsa)
- SET4 (Set4p): marker via orthology, IEA based on SETD5 (Hsa)
- SIR2 (NAD-dependent histone deacetylase SIR2): marker via orthology, IEA based on SIRT1 (Hsa) | implicated, ISS based on SIRT1 (Hsa) PMID:24349441
- SLT2 (mitogen-activated serine/threonine-protein kinase SLT2): marker via orthology, IEA based on MAPK7 (Hsa)
- SME1 (mRNA splicing protein SME1): marker via orthology, IEA based on SNRPE (Hsa)
- SNF2 (SWI/SNF catalytic subunit SNF2): implicated via orthology, IEA based on SMARCA4 (Hsa) | marker via orthology, IEA based on SMARCA4 (Hsa)
- SPE2 (adenosylmethionine decarboxylase SPE2): marker via orthology, IEA based on AMD1 (Hsa)
- STH1 (RSC chromatin remodeling complex ATPase subunit STH1): marker via orthology, IEA based on SMARCA2 (Hsa), SMARCA4 (Hsa) | implicated via orthology, IEA based on SMARCA4 (Hsa)
- STP22 (ubiquitin-binding ESCRT-I subunit protein STP22): implicated via orthology, IEA based on TSG101 (Hsa)
- TEP1 (putative phosphatidylinositol-3,4,5-trisphosphate 3-phosphatase): implicated via orthology, IEA based on PTEN (Hsa); IEA based on PTEN (Hsa), Pten (Mmu)
- TFS1 (Tfs1p): implicated via orthology, IEA based on PEBP1 (Hsa)
- TOP2 (DNA topoisomerase 2): marker via orthology, IEA based on TOP2A (Hsa)
- TOR1 (phosphatidylinositol kinase-related protein kinase TOR1): implicated via orthology, IEA based on MTOR (Hsa)
- TOR2 (phosphatidylinositol kinase-related protein kinase TOR2): implicated via orthology, IEA based on MTOR (Hsa)
- TRE2 (putative zinc metalloprotease): marker via orthology, IEA based on TFRC (Hsa)
- TRZ1 (tRNase Z): implicated via orthology, IEA based on ELAC2 (Hsa), elac-2 (Cel)
- TUB2 (beta-tubulin): implicated, ISS based on TUBB3 (Hsa) PMID:25860149
- TYE7 (Tye7p): implicated via orthology, IEA based on SREBF2 (Hsa) | marker via orthology, IEA based on SREBF2 (Hsa)
- VPS1 (dynamin-like GTPase VPS1): implicated via orthology, IEA based on MX1 (Hsa)
- VPS70 (putative zinc metalloprotease): marker via orthology, IEA based on TFRC (Hsa)
- VPS75 (Vps75p): implicated via orthology, IEA based on TSPY1 (Hsa)
- YJR096W (aldo-keto reductase superfamily protein): marker via orthology, IEA based on AKR1C3 (Hsa)
- YLR179C (uncharacterized protein): implicated via orthology, IEA based on PEBP1 (Hsa)
- YPR1 (trifunctional aldehyde reductase/carbonyl reductase (NADPH)/glucose 1-dehydrogenase (NADP(+)) YPR1): marker via orthology, IEA based on AKR1C3 (Hsa)
- YTA7 (chromatin segregase YTA7): implicated, ISS based on ATAD2 (Hsa) PMID:22074782

Further genes annotated to more specific terms (18):
- CDC5 (polo kinase CDC5)
- CTS2 (putative chitinase)
- FUS3 (mitogen-activated serine/threonine-protein kinase FUS3)
- HEM3 (hydroxymethylbilane synthase)
- HOS2 (histone deacetylase HOS2)
- IPL1 (aurora kinase)
- IZH1 (PAQR-type receptor)
- IZH2 (PAQR-type receptor)
- IZH3 (Izh3p)
- KSS1 (mitogen-activated serine/threonine-protein kinase KSS1)
- NUF2 (kinetochore-associated Ndc80 complex subunit NUF2)
- PHB1 (prohibitin subunit PHB1)
- PKC1 (protein kinase C)
- RPD3 (histone deacetylase RPD3)
- SES1 (serine--tRNA ligase SES1)
- STE7 (mitogen-activated protein kinase kinase STE7)
- TEL1 (DNA-binding protein kinase TEL1)
- YNK1 (nucleoside diphosphate kinase)

Disease: prostate cancer
A male reproductive organ cancer that is located in the prostate.
Identifier: DOID:10283
Synonyms: cancer of prostate; cancer of the prostate; malignant tumor of prostate; malignant tumor of the prostate; prostate cancers; prostatic cancer
Parent terms: is a male reproductive organ cancer; is a Prostatic Neoplasms
Child terms with annotated genes: prostate carcinoma (34)
